MP:0000748 progressive muscle weakness
Mus musculus, Enrichr library MGI Mammalian Phenotype 2017

Set type: genes associated with a phenotype

Genes (24):
- Kif1b (kinesin family member 1B)
- Tbce (tubulin-specific chaperone E)
- Zmpste24 (zinc metallopeptidase, STE24)
- Afg3l2 (AFG3-like AAA ATPase 2)
- Gnptab (N-acetylglucosamine-1-phosphate transferase, alpha and beta subunits)
- Dnajc5 (DnaJ heat shock protein family (Hsp40) member C5)
- Ar (androgen receptor)
- Sgcg (sarcoglycan, gamma (dystrophin-associated glycoprotein))
- Sod1 (superoxide dismutase 1, soluble)
- Gas7 (growth arrest specific 7)
- Gan (giant axonal neuropathy)
- Des (desmin)
- Vcp (valosin containing protein)
- Vegfa (vascular endothelial growth factor A)
- Galc (galactosylceramidase)
- Clp1 (CLP1, cleavage and polyadenylation factor I subunit)
- Mtm1 (X-linked myotubular myopathy gene 1)
- Dnajc11 (DnaJ heat shock protein family (Hsp40) member C11)
- Dmpk (dystrophia myotonica-protein kinase)
- Lama2 (laminin, alpha 2)
- Psap (prosaposin)
- Lmna (lamin A)
- Gaa (glucosidase, alpha, acid)
- Neb (nebulin)
